Orexin and neuropeptides FF and QRFP bind to their respective receptors
Homo sapiens, Harmonizome dataset Reactome Pathways

Link: http://www.reactome.org/PathwayBrowser/#/R-HSA-389397
Set type: pathway
Association: protein-pathway associations from curated pathways
Measurement: association by literature curation

Genes (8):
HCRT, HCRTR1, HCRTR2, NPFF, NPFFR1, NPFFR2, QRFP, QRFPR
